Gene list: XIMELAGATRAN
Species: Homo sapiens
Database: Harmonizome dataset DGIdb Drug Targets 2026
Description: A member of the class of azetidines that is melagatran in which the carboxylic acid group has been converted to the corresponding ethyl ester and in which the amidine group has been converted to the corresponding amidoxime. A prodrug for melagatran, ximelagatran was the first orally available direct thrombin inhibitor to be brought to market as an anticoagulant, but was withdrawn in 2006 following reports of it causing liver damage. (Chemical Entities of Biological Interest Ontology, CHEBI_65172)
Link: https://dgidb.org/results?searchType=drug&searchTerms=XIMELAGATRAN
Set type: drug
Association: protein-drug associations by data aggregation and curation
Measurement: association by data aggregation

Genes (1):
F2
